Gene set: Carbohydrate sulfotransferase
Species: Homo sapiens
Database: Harmonizome dataset InterPro Predicted Protein Domain Annotations
Link: https://www.ebi.ac.uk/interpro/entry/IPR016469
Set type: protein domain
Association: protein-protein domain associations by sequence similarity to domain signatures
Measurement: association by computational motif search

Genes (7):
CHST7, CHST1, CHST3, CHST5, CHST2, CHST4, CHST6
